Organism: Homo sapiens
Source: Enrichr library PFOCR Pathways 2023
Set type: genes read from a pathway figure of a published paper
Resource: https://pfocr.wikipathways.org/

Genes (9):
- ASF1B (anti-silencing function 1B histone chaperone)
- CDC25A (cell division cycle 25A)
- IGF1 (insulin like growth factor 1)
- IRAK1 (interleukin 1 receptor associated kinase 1)
- MDM2 (MDM2 proto-oncogene)
- PELI2 (pellino E3 ubiquitin protein ligase family member 2)
- PSMD10 (proteasome 26S subunit, non-ATPase 10)
- SOCS1 (suppressor of cytokine signaling 1)
- STAT3 (signal transducer and activator of transcription 3)

Set: PMC4072077 F1
Study: PMC4072077
